limbic system
Homo sapiens, Harmonizome dataset TISSUES Text-mining Tissue Protein Expression Evidence Scores

A group of subcortical structures (as the hypothalamus, the hippocampus, and the amygdala) of the brain that are concerned especially with emotion and motivation. (BRENDA Tissue and Enzyme Source Ontology, BTO_0000928)

Set type: tissue
Association: protein-tissue associations from automated text-mining of biomedical literature
Measurement: association by text-mining

Genes (1646):
FOS, BDNF, NPY, CRH, POMC, GNRH1, PVALB, HTR1A, NPS, CHAT, LEP, CA4, HCRT, SST, TH, GRIN2B, GRIA1, ACHE, CALB1, DCX, CREB1, NGF, TRH, NR3C1, RBFOX3,
GAD2, GRIN2A, CALB2, PDYN, CNR1, AVP, AGRP, SYP, CORT, GAL, CCK, TAC1, GFAP, SLC6A4, GRM5, APP, GHRL, LEPR, GHRH, INS, MAP2, GRM1, GAD1, PRL, NTS,
CHRNA4, SYN1, CASP3, MAPT, PER2, CA1, CRHR1, ESR1, GABBR1, RELN, APOE, OPRM1, PENK, PSEN1, CAMK2G, NR3C2, CALM2, CALM1, CALM3, MEA1, IL1B, GRIA2, MC4R, CARTPT, SOD2,
NES, SLC17A7, ADCYAP1, OXT, NTF3, VIP, GRM2, DBH, CA13, DLG4, AKT1, ADORA1, JUN, EIF4G2, SLC1A2, NGFR, GRIK1, GAP43, MARCHF7, ADCY2, GPHN, SLC17A6, CDK5, TPH1, CLOCK,
BCHE, ESR2, IGF1, ARC, SLC6A1, DRD2, OXTR, GHSR, BAX, GRIA4, MGAM, MAOA, PYY, HOMER1, FGF2, CRY1, BACE1, CGA, MAOB, SLC32A1, KISS1R, NRGN, GRP, AIF1, PNOC,
DNTT, GPX4, HSPA4, FOSB, GPX1, GPX5, OPN4, GCG, KARS1, KISS1, UCN, HTR3A, PNMT, NCAM1, DNAH8, HCN1, CRHR2, AR, STAT3, CAT, SLC1A3, PER1, MTOR, FMR1, MAP4,
GDF5, HCRTR1, GJD2, SYT1, SDF4, GDNF, PTGS2, GLUL, EGR1, PRLH, PHF1, PRNP, PPP1R9B, MECP2, TAP1, TACR1, GRM7, GSK3B, DDC, SLC18A3, GRIA3, COMT, ENO2, PICK1, DISC1,
NTF4, GRIN2C, FAAH, TNF, NDUFB11, CA3, GALR2, HDC, HTR2C, DECR1, MC3R, SCN8A, CRY2, NRG1, CALCA, CAMK2A, IL6, EIF2AK3, MAP1B, TBR1, VGF, OPRL1, CA14, S100B, NLGN1,
GNRHR, SOCS3, GALP, NPPA, DBN1, CNTF, GRM4, NEUROD1, ABAT, NSF, TPH2, GRIN2D, SIM1, RLN3, BSN, NPBWR1, GALR1, GLB1, SRC, HPCA, PAX6, MCHR1, KCNQ2, INSR, CA12,
SLC17A8, KCNC1, NPW, ACE, EMX1, NPY5R, SLC6A2, DNM2, TSPO, KCNA1, SCN1A, AQP4, SMUG1, MBP, NUCB2, CCKBR, NR5A1, SLC1A1, MAPK3, UCN3, DPYSL2, GSR, ADA, RTN4, PTH2,
FYN, CPE, SNAP25, ERBB4, IDE, MAPK8, PGR, HCN2, GNRH2, SHH, CAMK2B, MARCKS, MME, DTNBP1, SERPINA6, ASCL1, RAB3A, SEMA3A, CNOT2, SV2A, FKBP5, PREP, PROK2, CCKAR, SCN3A,
ALB, TRPV1, SHANK3, HMOX1, RNASEH2A, PPY, PTPA, NPFF, RAC3, H3-7, RAC1, BCL2L1, SIRT1, H3-3B, H3-3A, DLG3, ACTB, ASIC1, NPAS4, SHANK1, HTT, TNR, HRH1, LSAMP, ACTG1,
SLC18A2, KCNA2, FGFR1, LHB, GRIN1, TECTA, REN, ANK3, SCG2, PEBP1, GRIP1, NPR1, NLGN2, GUCY2C, TARDBP, AANAT, EHMT1, RXFP3, NPAS2, CAMK4, CDC42, GLS, SYN3, CAST, GLS2,
SULT2A1, RPIA, IL1A, HDAC9, GRM8, KCNMA1, TRIM37, ICAM5, SLC30A3, SRR, GRN, DNM1, STMN2, DLG1, RICTOR, NRCAM, STX1A, PDE4A, PROKR2, HSD11B2, SYT4, KCNA4, LGI1, BCL2, MAP3K11,
KCNQ3, NOS3, DAD1, OXR1, GJA1, GPER1, NKX2-1, NEFH, ANOS1, PMCH, CDH2, FGF1, PSENEN, NPTX2, SSTR2, VLDLR, CSN1S1, FEZF2, UCP1, DRD4, NPY2R, NPSR1, ADORA2A, AIFM1, UCN2,
NEUROD2, SNAP23, EPHB3, DLX1, PLAT, DIO2, SYN2, TP53, P2RX7, PSEN2, CREM, GRIK4, RASGRF1, PTPRZ1, NT5E, CAMKK2, TACR3, PER3, JAK2, NOTCH1, EPHA4, PPP1R1B, IL1R1, IAPP, C9orf72,
HRH3, NGB, NMUR2, GAPDH, VAMP2, PTH2R, CNTN2, ODC1, NOL3, AVPR1A, NTN1, PTK7, UBE3A, TUBA1A, PLA2G1B, ITPR1, CTSB, PCNA, LRP8, NTRK2, PORCN, CPLX2, PTGDS, RTN4R, DRD3,
TRPC5, SSTR1, EPHA5, UCP2, QRFP, GRIK2, OLIG2, GCK, NCAN, CASP9, SACS, PANX1, ALDH5A1, RBM10, GALR3, KCNJ11, DBI, AHSG, GSX2, PPARG, NEFL, GPR50, AGT, IL1RN, DMD,
ADAM10, NEFM, KCNC2, PAFAH1B1, RYR1, GH1, SEMA3F, XPNPEP1, TJP1, ISL1, CA2, CLU, MMP9, YWHAQ, DSE, KCNJ10, OTP, CTSD, NMU, EMX2, SYNPO, NOS1, PARP1, PRLR, NLGN3,
CYP19A1, NMB, PTEN, GLP1R, CHRM1, STAU1, KCNN3, PAGE5, TNC, SP6, STAR, HSPA1A, EGR3, NFKBIZ, HSPA8, DSCAM, EPHB2, RPS6KB1, GNA15, PTPRD, HCRTR2, SEMA6C, PCSK1N, NEUROG2, DRD1,
DHX9, GNA11, GRM3, MGLL, MAPK14, BHLHE41, CPLX1, COX5A, KNG1, MRAP, PTPN11, SLC16A7, ABCC8, HOMER2, SATB2, ADNP, FABP7, SCGN, GSTA2, OPRK1, CREBBP, OPA1, CHGB, AVPR1B, LAP3,
ITPR3, FTO, ADRA2A, NELL2, SHANK2, RCVRN, GSTA4, CASP8, SNAP91, SOX2, PTPN12, GFI1, GPR162, GSTA3, OPHN1, PROX1, GSTA1, CACNA1C, EDA, DDIT3, EFNA5, IGF1R, HNMT, HK1, CRHBP,
SNCB, IRF6, LDLR, NRN1, SNAPIN, CARD17P, GHR, RGS4, TGFB1, CHRNA7, GHRHR, BCAN, LHX2, EFNB3, DNMT1, GABRD, FASN, ARNT2, RB1, TSHB, KCNC4, APOD, PRSS50, LRPAP1, LRRK2,
NPB, UNC13A, QRFPR, RHO, SSTR3, DLX5, MNX1, ALPP, SSTR4, PCDH11X, CPEB1, MC2R, WWC1, NRXN1, FOXO1, EFNA3, ALPL, AMPH, ST8SIA4, PSD, KIDINS220, PAM, THY1, ARHGEF9, IRS1,
THOP1, CHRM2, AGER, DES, ALPG, NEGR1, SPA17, HSD11B1, CRMP1, P2RX2, AGPS, RIMS1, VAPA, ADM, NR0B1, APBB1, SV2B, FN1, RANBP3, SYNGAP1, NLE1, LHX6, SLC8A1, PHLPP1, SOCS2,
PDE4D, ADCY8, SYNPR, LIMK1, NHLH2, SCN2A, NPFFR1, PTPN1, ELANE, IARS1, DYRK1A, VSNL1, ADRA1D, PTN, CPEB3, STX1B, HSP90AA1, PACSIN1, VIPR2, G6PD, RACK1, TLR4, CTNND2, IRS2, SGK1,
KCNJ4, L1CAM, LRRTM2, LRRC7, SP8, FOXP2, TMEM11, CDH8, CBS, LHX9, APEH, APLNR, HTR5A, NSG1, CX3CR1, BCS1L, ADRA2C, SPTBN4, FOXG1, PLCB1, NCOA1, KMO, CACNA1B, CNP, MAPK1,
OTX1, SLC2A2, SH2B1, APLP2, ST8SIA2, CTSS, INCA1, CPT1C, NRP2, MAS1, SERPINE2, PCDH11Y, FTH1, DNM1L, HAP1, TTR, SNED1, TRPV4, KLK15, TRHDE, ITGAM, CCL2, NMS, LHX5, NTSR1,
PAK3, CHRFAM7A, RGS2, SLC4A10, BCL11B, PRKN, HTR1F, KCNAB1, FUS, DPYSL4, PGLYRP3, PPP3CA, SCG5, WFS1, REST, KCNJ12, CXCL12, CS, HDAC2, GPM6A, POU4F1, CDC5L, HSPA5, HMOX2, GSX1,
TRPC3, CNIH2, EDN1, ZHX2, GLUD1, POU3F2, GAST, NECTIN1, IGF2, GABRA4, TF, RPS6KA5, CABIN1, FTL, GABRA5, ATIC, NF1, CASK, GYPE, MT1M, PNMA2, ATF4, MTNR1A, KCNB2, PTPN3,
INA, UNC13B, SNCA, WNT3A, PDE5A, APLP1, KCNK9, NCS1, SYT2, IGKV1-17, CNTFR, MAPK10, PTK2B, PCSK1, GRIN3A, CHST3, CX3CL1, PDE10A, GNAQ, BMAL1, STXBP1, SLC16A2, KIF17, CD68, NEXN,
ADK, AACS, NPAS3, TRPC4, SLC11A2, PLK2, SHBG, GJC1, ADCYAP1R1, DIO3, SLC8A2, ROBO2, SIRT2, KCNA6, PTGES, PRKAR2B, CNTNAP2, NRP1, NPPC, EGR4, CSNK1E, CHGA, FXR2, PTGS1, DCLK1,
MC5R, CTTN, PPP3CC, UBB, NR4A1, HTR4, OMG, DDO, SRPX2, FDX1, HES5, TARP, NTSR2, NEUROD4, MGP, CYP46A1, EIF4E, DCTN1, SPTAN1, EN1, NPTX1, NTRK3, DAO, AP1G1, ARF6,
DPYSL3, RPS6KA1, HTN3, BECN1, ADRA1A, LRRTM1, TFRC, EFHD1, SLC17A5, RORA, CNTN6, SV2C, SSTR5, HCN4, P2RX4, NEUROD6, IRF2BPL, DAG1, PGPEP1, GRPR, FAT1, MAP1A, NPBWR2, KCNK2, SLC12A5,
CALY, STX8, VIM, HIF1A, PKM, BCO1, KCNJ8, SYT10, NR2E1, MDH1, ADIPOR1, PLXNB1, SLC25A3, CAMK1, SRF, SYNJ1, RGS7, SLC30A1, EEF2, NAA50, FOLH1, PPP1CA, GLRA3, DNMT3B, UBC,
RETN, LGALS1, PDE4B, TAT, ANK1, BCL2L11, ITPKA, ELAVL3, RPS27A, NRTN, DTNA, EPOR, KCNJ2, KCNJ9, SLC1A6, ACTN2, SERPINA2, KALRN, NDEL1, HSD3B1, IL2, KCNQ5, TRPC1, FGFR2, RGS14,
ADRA1B, VIPR1, ATG7, GABRA1, DLD, SORL1, ARRB1, AGTR1, TNFRSF1A, FOSL1, ZNF804A, ATOH7, FOXB1, CRYAB, TRPC7, MAP6, WNT7A, TMEM245, SUCLG2, TSC2, NEUROG1, CALR, TRPC6, KIRREL2, IDO1,
NR4A2, DDN, SLC2A1, TYRO3, KCNK4, TMTC1, GUK1, GPR39, PSMB4, MCHR2, TMOD2, KLF10, FGF8, CD200, PDE2A, PCLO, FEV, GABRA2, REM2, ITGA2, IL10, TOMM40, OR13H1, KCNJ3, PPP4C,
GOT2, SMPD1, NR1D1, MDH2, STIP1, HRH2, CSTB, CRTC1, MT3, SEPTIN5, KIF3A, DPYSL5, EZR, PSAP, SH3GL2, AFDN, EIF2S1, ARHGAP32, IMPA1, FST, STAU2, MYEF2, NFE2L2, ATP2B1, ABCB1,
HAND2, NPTN, HPCAL1, SLC2A8, COA8, MAG, HDAC5, CABP1, MYO5A, DBT, SCN1B, DTNB, FOXO6, DICER1, ASTN1, GPR88, FFAR1, VEGFA, CCND1, NPVF, FURIN, GNRHR2, FABP3, RND2, NDN,
TAMALIN, ADM2, SIX3, EDN3, OGG1, ADRB2, PLG, ENO1, HSPA1B, PLXNA3, CRYGD, RORB, KCTD15, THRA, PPP5C, DNMT3A, MMP2, NAA10, SLC5A7, GLI3, TAGLN3, OTX2, ATP2B2, CASP6, TFAM,
BAIAP2, CNGA2, ADRB1, MAPK9, CUX2, RAB8B, GJB6, DCC, KCNH3, CDH4, TRNAU1AP, DAP, RYR3, IL1RAPL1, ITM2B, IL1RAP, SLC6A3, NFKBIA, CUX1, SLC6A15, CHRM3, GDA, PTCH1, PFN2, CCDC88A,
BSX, RTN3, PRSS12, GCKR, NAPEPLD, PPIF, PPP1CC, RXFP1, XBP1, DGCR8, GABARAP, RPH3A, NTNG2, NCDN, PPP2CA, KCNK10, GIT1, FKBP4, NETO1, NCSTN, JAKMIP1, JUND, GOT1, PDXK, OPN5,
HSPA9, PPP1CB, PLEK, FKBP1A, ARHGEF12, PAQR8, SLC12A1, LGALS4, STMN1, DLGAP2, FOXN4, EFNB2, WARS1, NDRG2, ADRA2B, PCSK2, MARK2, AADAT, AHR, CHMP2B, CFD, CXCR4, FEZ1, ASIC2, STUB1,
CKMT1B, LRFN2, DNAAF4, SPTA1, FASLG, MLYCD, DOP1B, NEO1, PPP3CB, CAV1, FBXL3, TIAM2, PRLHR, SLC4A8, SAR1A, DBP, UBA52, SNCG, EPHA7, RND1, MC1R, EFNB1, HSP90B1, STARD6, CSPG5,
TTBK1, ADIPOR2, MCM2, TXN, SCTR, AVPR2, QPCT, SCN10A, HMGB1, CST3, ATCAY, CHD7, HAND1, PCDH17, LOX, WDR4, SHISA9, PPARA, XIAP, CCL3, TUBB, POU4F2, PSMC6, CYLD, TNS1,
KIF1A, RDX, NFASC, RTN4RL1, KCNH5, NAPA, VSX2, CPNE6, NCKIPSD, CPA6, ACP3, EFNA2, PTPRF, HDAC4, MBOAT4, KCNA5, DKK1, MCM7, AKR7A2, SMO, RHOQ, RD3, FAIM2, THRB, PICALM,
OGDH, CDR1, LRFN3, GPR61, PPP3R1, EGFR, DAGLA, NALCN, BTNL2, KYNU, PPP6C, NR2C2, CACNA1A, TNFRSF19, MANF, VAMP1, TIMELESS, RAB5B, FGFR3, HDAC1, TPM1, FKTN, CLEC3B, TIAM1, ZBTB20,
SLC9A5, NPAS1, ARRB2, CCND2, CELSR3, NOG, NPEPPS, SEMA4D, STX3, NNAT, KIF5C, NFATC4, TLK2, PPP2CB, LIFR, CACNA1H, PPFIA1, ALOX5, CLCN3, AMY1C, RPS6, AMY1B, B3GAT1, P2RX1, HRAS,
MAGI2, CLN8, NRXN3, AMY1A, NETO2, SIX6, LARS1, POU3F4, PDE1A, ATP5F1B, ARHGAP18, B4GALNT1, UAP1, MDK, KCNN1, CHRM4, CD44, CDK16, H4C3, H4C2, H4C1, H4C6, H4C5, H4C4, H4C12,
H4C11, H4C9, H4C8, H4C15, H4C14, H4C13, H4C16, DSCAML1, PPEF1, MECOM, ARF3, SDC3, RET, MYRF, NENF, HTR3B, SDC2, ABCA1, CNTNAP1, PID1, ADAMTS2, HTR2A, FZD1, TCHH, PI4K2A,
TGS1, HDAC6, PANX2, CADM1, RALGAPA1, SORT1, HIP1, PRSS21, QPRT, NAIP, PADI2, MSN, LATS1, NTM, ADORA3, CDH7, CP, TUBA1C, PRKCI, CC2D1A, EPHB1, SORCS2, VPS35, SYT17, NPTXR,
STARD13, MCF2, SEPTIN7, PTDSS2, SOX1, HGFAC, CACNA1G, PDSS1, PFN1, PTGER4, ADAM17, PKLR, GLUD2, FGF22, MTNR1B, TMEM106B, RAPGEF2, FCSK, ENTPD1, TACR2, HCN3, SYT3, PKN1, MRI1, CNOT1,
STK11, CRBN, RESP18, LPP, MAPK7, ANXA5, PARD6A, UBQLN2, CLTB, GUCY2D, RAB1B, CD4, OCLN, CASR, NOS2, SEPTIN6, H1-1, ACP4, DEAF1, DLL1, SORCS3, CHRNB2, BRS3, NEUROG3, ATF2,
ERVW-1, SP4, TOR1A, HEXA, IL18, POU3F3, MIR137, AKAP1, UCHL1, SOX11, BARHL2, IFNA1, PCDH8, GPR55, KCTD12, EDNRB, BMP4, NTAN1, CSPG4, TXNRD2, EIF4EBP2, NUMB, PSIP1, RTN1, YWHAG,
ACRBP, PRDX6, VCP, CDH19, CLK1, SHC3, MFGE8, S100A6, TAC3, LRP5, CACNA1E, CLN3, GPR101, SLC38A1, STAT1, RAB8A, OPRD1, PFKM, FGF13, RPS6KA3, NSMF, DCDC2, PTH, GPR6, CCR2,
ATXN3, SYBU, SEPTIN3, DAGLB, CAMK2N2, GLI1, SEMA3C, CALHM1, HNF4A, SLC6A7, LIPE, MFN1, UBL5, NKX2-2, EPB41L1, ADCY1, PTS, TUBB2A, PHOX2B, ATXN2, NPC1, OGT, PON1, ASIP, CASP2,
SLC12A7, DVL1, FUT4, LY6H, STXBP5L, GJB1, PNPO, RAP2B, TMEM18, GCH1, IFITM3, ELAVL2, MEF2C, SLC7A11, ABHD6, CDH9, ENTPD3, SLC24A1, BHLHE40, ATP11A, KCNAB2, IQSEC2, FRZB, BAG1, LNPEP,
FCN3, PLXNA4, EHHADH, CBLN1, PCDH9, MAP2K1, RPS3, PAK1, SLC4A4, PRDX1, GDI1, TTC27, LPL, LIPC, GPR85, PKIA, HPS1, TRAPPC4, GALC, ADO, RHOT1, DOCK7, HMGCR, NOCT, UNC5A,
STRN, CYP2B6, GSK3A, NPFFR2, ACO2, DDX11, HIVEP2, GABRG2, BMAL2, ADAM2, RHOA, PGRMC1, DHRS9, LHX1, P2RX6, PRKG1, VDAC1, HESX1, PAQR7, CSNK1D, WNT8B, TG, TSNAX, NISCH, PURA,
PHB1, EPO, BOC, WNT5A, GLG1, EIF4EBP1, AGAP2, EPN1, PTPRT, DHCR7, KCNJ6, TDO2, NRL, HBEGF, PTF1A, NOC2L, ACD, MFN2, SGIP1, PDE3B, LMO4, CANX, NFIA, AGO2, ALDOC,
RGS8, HLA-DOB, EDNRA, PYGL, RAC2, PPFIA3, HSP90AB1, CCR5, PPP1R12A, MRTFA, KCNN2, UPF3B, ADGRB1, SIM2, RAP1GAP, ANPEP, GIP, TENT2, CD59, SLCO1C1, CYP7B1, PDE9A, NPAT, ICAM1, PPARGC1A,
ADGRB2, DNAAF10, PRCC, LGTN, FARP2, PCDH10, GADD45B, UCP3, MLNR, FGF14, CADPS2, TRPM7, LPA, KDM5C, DLGAP1, CSAD, RIPK1, FZD9, WIPF3, ARX, NECAB1, CYP11B2, RCOR1, RYR2, CDK4,
MRAP2, YWHAH, NFAT5, SIRT5, P2RX3, ROBO1, SIK1, GRK2, KL, BBS2, IRS4, CNTN1, LAMB2, ADNP2, MAP2K4, PYGB, PDE7A, NPPB, CDH6, TTC3, DUSP6, TRPV2, CLDN5, VAX1, FBXO17,
TRIM3, ADGRL2, CTSL, VASP, PYGM, TMEM50B, TADA3, CPB1, TIMP1, ARHGEF6, SUMO3, ALG10, LRFN1, STS, STRN4, STK38, TXN2, SOD3, SEPTIN11, PLXNA1, KLF7, DYNC1H1, RTN4RL2, DPP4, KCNJ5,
C1QB, TLR2, CNR2, SLC6A11, FOSL2, ADAM23, RIPK4, KLHL2, CXCL10, TXNL4B, GRIP2, PLXNB2, ENPEP, ATG5, HDAC3, SEMG1, IFITM1, DYNLT1, ENTPD5, BANF1, GCDH
